GO term: snRNA transcription
Species: Rattus norvegicus
Database: Gene Ontology annotations
Description: The synthesis of small nuclear RNA (snRNA) from a DNA template.
Identifier: GO:0009301
Parent terms: is a DNA-templated transcription; is a snRNA metabolic process
Child terms with annotated genes: snRNA transcription by RNA polymerase II (9); snRNA transcription by RNA polymerase III (7)
Aspect: biological process
Evidence codes: IBA biological aspect of ancestor; IEA electronic annotation; ISO sequence orthology; ISS sequence or structural similarity

Genes annotated directly (3):
- Rpap2 (RNA polymerase II associated protein 2): involved in, ISS; IBA; ISO
- Snapc2 (small nuclear RNA activating complex, polypeptide 2): involved in, IEA
- Uspl1 (ubiquitin specific peptidase like 1): involved in, ISO

Further genes annotated to more specific terms (10):
- Ell2l1 (elongation factor for RNA polymerase II 2 like 1)
- Snapc3 (small nuclear RNA activating complex, polypeptide 3)
- Ell3 (elongation factor for RNA polymerase II 3)
- Ell2 (elongation factor for RNA polymerase II 2)
- Ice2 (interactor of little elongation complex ELL subunit 2)
- Polr3b (RNA polymerase III subunit B)
- Ice1 (interactor of little elongation complex ELL subunit 1)
- Snapc4 (small nuclear RNA activating complex, polypeptide 4)
- Zc3h8 (zinc finger CCCH type containing 8)
- Ell (elongation factor for RNA polymerase II)
